CUL9 (Homo sapiens): relations recorded in curated interaction databases

CUL9 interacts with A2M (BioGRID) [PMID 31343991]; ACAD11 (BioGRID) [PMID 33961781]; ACIN1 (BioGRID) [PMID 33705438]; ACTC1 (BioGRID) [PMID 31343991]; AFF3 (BioGRID) [PMID 31343991]; AGO1 (BioGRID) [PMID 31343991]; AGO4 (BioGRID) [PMID 33961781]; ALG13 (BioGRID) [PMID 31343991]; ANAPC1 (BioGRID) [PMID 33705438]; ANAPC2 (BioGRID) [PMID 33705438]; ANAPC4 (BioGRID) [PMID 33705438]; ANAPC5 (BioGRID) [PMID 33705438]; ANAPC7 (BioGRID) [PMID 33705438]; AP2S1 (BioGRID) [PMID 31343991]; APEX2 (IntAct/BioGRID) [PMID 28514442, 31343991, 33961781]; ATAD3A (BioGRID) [PMID 31343991]; ATP6V0A4 (BioGRID) [PMID 31343991]; BIRC5 (BioGRID) [PMID 35505093]; BRD8 (BioGRID) [PMID 31343991]; CAMK4 (BioGRID) [PMID 31343991]; CASK (BioGRID) [PMID 31343991]; CCDC183 (BioGRID) [PMID 33961781]; CCDC8 (BioGRID) [PMID 31343991]; CCNB3 (BioGRID) [PMID 31343991]; CDC16 (BioGRID) [PMID 33705438].
CUL9 interacts with CDC23 (BioGRID) [PMID 33705438]; CDC27 (BioGRID) [PMID 33705438]; CDCA5 (BioGRID) [PMID 33961781]; CLK1 (BioGRID) [PMID 31343991]; COPA (BioGRID) [PMID 33705438]; CSNK2A1 (BioGRID) [PMID 31343991]; CUL3 (BioGRID) [PMID 35563538]; CUL7 (BioGRID) [PMID 15964813, 17229476, 17332328, 31343991, 33705438, 33961781]; CYCS (BioGRID) [PMID 25028717]; CYFIP1 (BioGRID) [PMID 31343991]; DDOST (BioGRID) [PMID 31343991]; DDX39A (BioGRID) [PMID 33705438]; DDX3X (BioGRID) [PMID 33705438]; DEPDC1 (BioGRID) [PMID 33961781]; DHX9 (BioGRID) [PMID 33705438]; DLAT (BioGRID) [PMID 31343991]; DOCK6 (BioGRID) [PMID 31343991]; DOK6 (BioGRID) [PMID 31343991]; DPYSL5 (BioGRID) [PMID 33961781]; DSCAM (IntAct) [PMID 35914814]; DYNC1H1 (BioGRID) [PMID 33705438]; ECHS1 (BioGRID) [PMID 33961781]; EEF1AKMT3 (BioGRID) [PMID 33961781]; EFTUD2 (BioGRID) [PMID 33705438]; EIF4A3 (BioGRID) [PMID 33705438].
CUL9 interacts with EIF5A2 (BioGRID) [PMID 31343991]; ESYT1 (BioGRID) [PMID 31343991]; FAM222A (BioGRID) [PMID 31343991]; FAM83B (BioGRID) [PMID 33961781]; FEZF1 (BioGRID) [PMID 33961781]; GAB1 (BioGRID) [PMID 33961781]; GLMN (IntAct/BioGRID) [PMID 28514442, 31343991, 33961781]; GLYR1 (BioGRID) [PMID 31343991]; GTF3C1 (BioGRID) [PMID 33961781]; GTF3C3 (BioGRID) [PMID 33961781]; GTPBP2 (BioGRID) [PMID 31343991]; H2BC9 (IntAct/BioGRID) [PMID 30021884]; H3-5 (BioGRID) [PMID 31343991]; H4C1 (BioGRID) [PMID 33705438]; H4C11 (BioGRID) [PMID 33705438]; H4C12 (BioGRID) [PMID 33705438]; H4C13 (BioGRID) [PMID 33705438]; H4C14 (BioGRID) [PMID 33705438]; H4C15 (BioGRID) [PMID 33705438]; H4C16 (BioGRID) [PMID 33705438]; H4C2 (BioGRID) [PMID 33705438]; H4C3 (BioGRID) [PMID 33705438]; H4C4 (BioGRID) [PMID 33705438]; H4C5 (BioGRID) [PMID 33705438]; H4C6 (BioGRID) [PMID 33705438].
CUL9 interacts with H4C8 (BioGRID) [PMID 33705438]; H4C9 (BioGRID) [PMID 33705438]; HADHA (BioGRID) [PMID 31343991]; HERC5 (BioGRID) [PMID 35671810]; HMGCS1 (BioGRID) [PMID 33705438]; HNRNPA2B1 (BioGRID) [PMID 35505093]; HNRNPC (BioGRID) [PMID 35505093]; HRNR (BioGRID) [PMID 35505093]; ISOC1 (BioGRID) [PMID 31343991]; ITGAV (BioGRID) [PMID 31343991]; ITGB5 (BioGRID) [PMID 31343991]; JPH1 (BioGRID) [PMID 33961781]; KCNK3 (IntAct) [PMID 36012204]; KHDRBS3 (BioGRID) [PMID 31343991]; LGALS3BP (BioGRID) [PMID 31343991]; LINC00523 (BioGRID) [PMID 31343991]; LOXL4 (BioGRID) [PMID 31343991]; LTBP4 (BioGRID) [PMID 31343991]; MAGEA10 (BioGRID) [PMID 31343991]; MAP1LC3B (IntAct) [PMID 20562859]; MAPK8IP1 (IntAct) [PMID 21915095]; MRI1 (BioGRID) [PMID 33961781]; MRPS10 (BioGRID) [PMID 31343991]; MRPS14 (BioGRID) [PMID 31343991]; MRPS16 (BioGRID) [PMID 31343991].
CUL9 interacts with MRPS24 (BioGRID) [PMID 31343991]; MRPS28 (BioGRID) [PMID 31343991]; MRPS33 (BioGRID) [PMID 31343991]; MRPS35 (BioGRID) [PMID 31343991]; MTDH (BioGRID) [PMID 22199357]; MUL1 (BioGRID) [PMID 33961781]; MYL6 (BioGRID) [PMID 31343991]; MYO18B (BioGRID) [PMID 31343991]; MYO5A (BioGRID) [PMID 33961781]; MYO7A (BioGRID) [PMID 31343991]; NCKAP1 (BioGRID) [PMID 31343991]; NEDD8 (BioGRID) [PMID 31343991]; NOS1 (BioGRID) [PMID 33961781]; NR5A2 (BioGRID) [PMID 31343991]; NUP153 (BioGRID) [PMID 33705438]; NVL (BioGRID) [PMID 33961781]; OBSL1 (BioGRID) [PMID 31343991]; PABPC4 (BioGRID) [PMID 33705438]; PFKFB2 (BioGRID) [PMID 31343991]; PLXNB3 (IntAct/HPRD) [PMID 12421765]; POTEJ (BioGRID) [PMID 31343991]; PPHLN1 (BioGRID) [PMID 31343991]; PRELP (BioGRID) [PMID 33961781]; PRKD2 (BioGRID) [PMID 30652415]; PRPF8 (BioGRID) [PMID 33705438].
CUL9 interacts with PSMA1 (BioGRID) [PMID 31343991]; PSMB1 (BioGRID) [PMID 31343991]; PTPRN2 (BioGRID) [PMID 31343991]; RAB6B (IntAct/BioGRID) [PMID 28514442, 33961781]; RALY (BioGRID) [PMID 31343991]; RBMX (BioGRID) [PMID 35505093]; RBX1 (BioGRID) [PMID 17332328, 21487039, 31343991, 33504946, 33961781]; RNF7 (BioGRID) [PMID 33961781]; SCYL2 (BioGRID) [PMID 31343991]; SEMA4D (BioGRID) [PMID 31343991]; SERPINB5 (BioGRID) [PMID 31343991]; SH3BP4 (BioGRID) [PMID 31343991, 33961781]; SHC1 (BioGRID) [PMID 33961781]; SIRT7 (BioGRID) [PMID 22586326]; SKP1 (BioGRID) [PMID 31343991]; SLC25A3 (BioGRID) [PMID 31343991]; SLTM (BioGRID) [PMID 31343991]; SNRNP200 (BioGRID) [PMID 33705438]; SNRNP40 (BioGRID) [PMID 31343991]; SOX2 (IntAct/BioGRID) [PMID 23667531]; SRC (IntAct) [PMID 17474147]; SRSF2 (BioGRID) [PMID 31343991]; TAF4B (BioGRID) [PMID 31343991]; TASOR2 (BioGRID) [PMID 31343991]; TEX101 (IntAct/BioGRID) [PMID 30097533].
CUL9 interacts with TEX19 (BioGRID) [PMID 31343991]; TGFB2 (BioGRID) [PMID 31343991]; TOP3B (BioGRID) [PMID 35748872]; TP53 (BIND/IntAct/BioGRID/HPRD) [PMID 12526791, 15558054, 16875676, 17229476, 17332328, 17380154 and 14 more]; TRIM66 (BioGRID) [PMID 31753913]; TTC9C (BioGRID) [PMID 33961781]; TTLL6 (BioGRID) [PMID 31343991]; TUBB3 (BioGRID) [PMID 31343991]; TWF1 (BioGRID) [PMID 31343991]; UBB (BioGRID) [PMID 33961781]; UBE2E2 (HPRD) [PMID 10521492]; UBE2F (BioGRID) [PMID 33961781]; UBE2G1 (BioGRID) [PMID 25028717]; UBE2G2 (HPRD) [PMID 10521492]; UBE2L3 (BioGRID/HPRD) [PMID 10521492, 12526791, 29643511]; VDAC1 (BioGRID) [PMID 31536960]; VDAC2 (BioGRID) [PMID 31536960]; VDAC3 (BioGRID) [PMID 31536960]; VTN (BioGRID) [PMID 31343991]; ZKSCAN8 (BioGRID) [PMID 33961781]; ZNF107 (BioGRID) [PMID 33961781]; ZNF397 (BioGRID) [PMID 33961781]; ZNF445 (BioGRID) [PMID 33961781]; ZNF480 (BioGRID) [PMID 33961781]; ZNF616 (BioGRID) [PMID 33961781].
CUL9 interacts with ZNF624 (BioGRID) [PMID 33961781]; ZNF677 (BioGRID) [PMID 33961781]; ZNF761 (BioGRID) [PMID 33961781]; ZNF765 (BioGRID) [PMID 33961781]; ZNF770 (BioGRID) [PMID 33961781]; ZNF841 (BioGRID) [PMID 33961781]; ZNF845 (BioGRID) [PMID 33961781]; ZNF865 (BioGRID) [PMID 33961781]; ZNF92 (BioGRID) [PMID 33961781]; ZRANB1 (BioGRID) [PMID 33853758].
CUL9 is in a complex with CCDC8 (CORUM) [PMID 24793695]; CUL7 (CORUM) [PMID 24793695]; FBXW8 (CORUM) [PMID 24793695]; OBSL1 (CORUM) [PMID 24793695]; RBX1 (CORUM) [PMID 24793695]; TP53 (CORUM) [PMID 24793695].